PGGHG (Homo sapiens): relations recorded in curated interaction databases

PGGHG interacts with HNRNPH1 (BioGRID) [PMID 26760575]; PAXIP1 (BioGRID) [PMID 22990118]; RNF208 (BioGRID) [PMID 31862882]; TRIM67 (BioGRID) [PMID 36215168]; YTHDC1 (BioGRID) [PMID 34048709].